GWASdb SNP-Disease Associations
Organism: Homo sapiens
Source: Harmonizome
SNP-disease association p-values curated from published GWAS

thrombophilia: C4BPB
  OMIM mapping confirmed by DO. [LS]. (Human Disease Ontology, DOID_2452)
thyroid carcinoma: FOXE1, TMOD1
impulse control disorder: ATXN1
  A disease of mental health that involves a failure to resist an impulsive act or behaviour that may be harmful to self or others. (Human Disease Ontology, DOID_10937)
exfoliation syndrome: CNTNAP2, COL11A1
  OMIM mapping confirmed by DO. [SN]. (Human Disease Ontology, DOID_13641)
synostosis: BBS9
  A dysostosis that results_in abnormal fusing of adjacent bones. (Human Disease Ontology, DOID_11971)
thyroiditis: PDE8B, TMEM196, HACE1
  Updating to more specific UMLS_CUI from C0029495 to C0040147. (Human Disease Ontology, DOID_7166)
meningioma: MLLT10
  A central nervous system cancer that are manifested in the central nervous system and arise from the arachnoid cap cells of the arachnoid villi in the meninges. (Human Disease Ontology, DOID_3565)
myositis: PLCL1
  An inflammatory process affecting the skeletal muscles. Causes include infections, injuries, and autoimmune disorders.. Inflammation of a muscle or muscle tissue. (Experimental Factor Ontology, EFO_0000783)
myelofibrosis: JAK2
  A myeloma that is located_in the bone marrow which results_in bone marrow being replaced by fibrous (scar) tissue. (Human Disease Ontology, DOID_4971)
goiter: CAPZB, FGF7
  Enlargement of the THYROID GLAND that may increase from about 20 grams to hundreds of grams in human adults. Goiter is observed in individuals with normal thyroid function (euthyroidism), thyroid deficiency ( HYPOTHYROIDISM), or hormone overproduction ( HYPERTHYROIDISM). Goiter may be congenital or acquired, sporadic or endemic ( GOITER, ENDEMIC). (Experimental Factor Ontology, EFO_0004283)
thoracic aortic aneurysm: FBN1
  An aortic aneurysm that is located_in the thoracic aorta. (Human Disease Ontology, DOID_14004)
exanthem: CCHCR1, POLR3G
restless legs syndrome: MEIS1, MAP2K5, BTBD9, PTPRD, RBFOX1
  A central nervous system disease characterized by throbbing, pulling creeping or other unpleasant sensations in the legs and the irresistible urge to move them. (Human Disease Ontology, DOID_0050425)
membranous glomerulonephritis: HLA-DQA1, PLA2R1
dysostosis: BBS9
  A bone development disease that results_in defective ossification of located_in bone. (Human Disease Ontology, DOID_1934)
plantar fascial fibromatosis: EPDR1, EIF3E, DUXA, LOC100505718, WNT2, TIMP2
osteonecrosis: CYP2C8
  Death of a bone or part of a bone, either atraumatic or posttraumatic. (Experimental Factor Ontology, EFO_0004259)
lens disease: TAFA1, PPARD, CCDC102A, MAGI1
gonadal dysgenesis: EPHB2, TGFBR3, BMP6
  A hypogonadism that is characterized by a progressive loss of germ cells on the developing gonads of an embryo. (Human Disease Ontology, DOID_14447)
craniosynostosis: BBS9
  A synostosis that results_in premature fusion located_in skull. (Human Disease Ontology, DOID_2340)
idiopathic pulmonary fibrosis: TERT
  Chronic and progressive fibrosis of the lung parenchyma of unknown cause. (Experimental Factor Ontology, EFO_0000768)
polycythemia vera: JAK2
hypospadias: DGKK
  A physical disorder characterized by an abnormally placed urethral opening on the underside of the penis or on the perineum. (Human Disease Ontology, DOID_10892)
wegener's granulomatosis: HLA-DPB1, HLA-DPA1, RSPO4
  An autoimmune disease that is a vasculitis that is located_in lung, located_in kidney, located_in skin resulting from an autoimmune attack by antineutrophil cytoplasmic antibodies against small and medium-size blood vessels. (Human Disease Ontology, DOID_12132)
pancreas disease: MORC4, CLDN2
  An endocrine system disease that is located_in the pancreas. (Human Disease Ontology, DOID_26)
commensal bacterial infectious disease: HCG9, TRIM31, TRIM15
  A bacterial infectious disease that results_in infection by bacteria which are part of the normal human flora when one or more of the defense mechanisms designed to restrict them from the usually sterile internal tissues are breached by accident, by intent (surgery), or by an underlying metabolic or an infectious disorder. (Human Disease Ontology, DOID_0050339)
otosclerosis: RELN, ZNF383, ZNF527, ZNF585A, CDYL2
  Formation of spongy bone in the labyrinth capsule which can progress toward the STAPES (stapedial fixation) or anteriorly toward the COCHLEA leading to conductive, sensorineural, or mixed HEARING LOSS. Several genes are associated with familial otosclerosis with varied clinical signs. (Experimental Factor Ontology, EFO_0004213)
brugada syndrome: SCN10A, SCN5A, TBX5
  A heart conduction disease that is characterized by abnormal electrocardiogram (ECG) findings and an increased risk of sudden cardiac death. (Human Disease Ontology, DOID_0050451)
labyrinthine disease: RELN, ZNF383, ZNF527, ZNF585A, CDYL2
chromosomal disease: EPHB2, TGFBR3, BMP6
  A genetic disease that has_material_basis_in extra, missing, or re-arranged chromosomes. (Human Disease Ontology, DOID_0080014)
